# neuron (part 6 of 8)

Organism: Caenorhabditis elegans
Source: WormBase anatomy annotations
Further genes annotated only to more specific terms: 9911

Major cell type of nervous tissue, specialized for transmission of information in the form of patterns of impulses.

Genes expressed here: enriched, WBPaper00030839; WBPaper00062103, continued:
F49E12.8, F49E8.6, F49H12.2, F52A8.3, F53C3.3, F54E2.9, F55G11.1, F58A3.4, F59A1.11, fbxa-100, fbxa-152, fbxa-154, fbxa-81, gcy-37, glb-34, glr-8, gst-31, H09F14.1, H41C03.2, hda-11, hlh-17, hlh-31, inx-19, irld-11, irld-65,
K07D4.5, M02A10.1, M7.8, madf-10, nhr-124, nhr-186, nhr-26, nhr-52, nhr-63, nhr-67, nmur-1, nphp-1, npr-24, npr-34, nra-1, ocr-4, osm-3, R02D5.9, R102.1, R11D1.7, rip-1, sox-2, sox-3, sra-10, sra-38,
sra-39, srb-18, srbc-49, srbc-67, srbc-8, srd-15, srd-18, srd-35, srd-36, sre-7, srg-24, srh-112, srh-127, srh-154, srh-20, srh-271, srh-28, srh-41, sri-30, sri-45, sri-47, srsx-25, srsx-32, srsx-5, srt-42,
sru-13, sru-28, sru-3, sru-38, srv-7, srx-67, srx-97, srx-98, srxa-10, str-116, str-162, str-253, str-41, T05E7.4, T05H4.3, T06G6.4, T07D10.1, T13H5.1, T22F3.11, T23B3.8, tax-4, tba-6, tctn-1, tmem-107, tpra-1,
tpst-2, twk-10, unc-17, Y119D3B.12, Y17G9B.8, Y34D9A.8, Y39A3A.3, Y45G5AM.6, Y50C1A.2, Y55H10A.2, Y56A3A.30, Y67D8B.2, Y7A5A.3, Y7A5A.7, ZK945.4

Genes expressed here: enriched, WBPaper00030839; WBPaper00031532; WBPaper00062103 (75):
- acr-18 (AcetylCholine Receptor)
- arl-13 (ADP-ribosylation factor-like protein 13B)
- bbs-9 (Protein pthb1 homolog)
- C01H6.3 (C2H2-type domain-containing protein)
- C04A11.1 (Protein hu-li tai shao)
- C06E4.2 (uncharacterized protein)
- C16D9.9 (Neuropeptide-Like Protein)
- C31H5.5 (uncharacterized protein)
- C54E10.6 (Protein MNN4-like)
- calu-2 (EF-hand domain-containing protein)
- ccep-135 (uncharacterized protein)
- ceh-54 (Homeobox domain-containing protein)
- cepr-104.3 (Centrosomal protein CEP104 N-terminal domain-containing protein)
- clc-31 (Claudin family protein)
- dmd-5 (Doublesex- and mab-3-related transcription factor dmd-5)
- dmd-9 (DM domain-containing protein)
- E02H4.5 (Securin)
- F13C5.1 (uncharacterized protein)
- F25F8.1 (B box-type domain-containing protein)
- F26F12.3 (IBR domain-containing protein)
- F31F7.2 (VWFA domain-containing protein)
- F34H10.4 (uncharacterized protein)
- F35D11.1 (Protein quiver)
- F46A8.13 (ncRNA)
- F49H12.3 (Potassium channel tetramerization-type BTB domain-containing protein)
- fbxa-153 (F-box domain-containing protein)
- gcy-19 (Guanylate cyclase)
- gcy-22 (Receptor-type guanylate cyclase gcy-22)
- gcy-33 (Soluble guanylate cyclase gcy-33;guanylate cyclase)
- gem-1 (MFS domain-containing protein)
- glb-14 (Globin domain-containing protein)
- glb-28 (Globin domain-containing protein)
- gly-1 (Core-2/I-Branching enzyme)
- hpo-38 (DUF19 domain-containing protein)
- irld-30 (Receptor L-domain domain-containing protein)
- irld-34 (Protein irld-34)
- K02E10.5 (CKLF-like MARVEL transmembrane domain containing 6)
- K02E2.1 (Sodium-and chloride-dependent glycine transporter 2)
- K07F5.8 (Protein-tyrosine phosphatase)
- K11C4.14 (ncRNA)
- ksr-1 (Kinase suppressor of Ras A)
- lurp-1 (UPAR/Ly6 domain-containing protein)
- madf-4 (MADF domain-containing protein)
- mec-6 (Mechanosensory abnormality protein 6)
- mks-2 (MecKel-Gruber Syndrome (MKS) homolog)
- mps-1 (MiRP K channel accessory Subunit)
- mrp-6 (Multidrug resistance-associated protein lethal(2)03659)
- nhl-3 (B box-type domain-containing protein;RING-type domain-containing protein;Tripartite motif-containing protein 2)
- nhr-188 (Nuclear Hormone Receptor family)
- nhr-71 (Nuclear hormone receptor family member nhr-71)
- nlp-2 (Neuropeptide-Like Protein)
- nlp-52 (Neuropeptide-Like Protein)
- nlp-69 (Neuropeptide-Like Protein)
- nlp-81 (Neuropeptide-Like Protein)
- nmur-2 (Neuromedin U receptor homolog nmur-2)
- nssp-34 (neuronal small secreted protein)
- nssp-78 (Accessory protein 7b;Zf-C5HC2 domain-containing protein)
- pept-3 (Peptide transporter 3)
- pho-6 (Lysosomal acid phosphatase)
- pmr-1 (Calcium-transporting ATPase)
- sms-2 (Phosphatidylcholine:ceramide cholinephosphotransferase 2)
- snf-11 (Transporter)
- srd-27 (Serpentine Receptor, class D (Delta))
- srv-2 (Serpentine receptor class gamma)
- srx-56 (G-protein coupled receptors family 1 profile domain-containing protein)
- srx-68 (7TM GPCR serpentine receptor class x (Srx) domain-containing protein;G-protein coupled receptors family 1 profile domain-containing protein)
- str-268 (Serpentine receptor class r-10;Seven TM Receptor)
- T21C9.11 (DUF4149 domain-containing protein)
- W04C9.5 (GTP-binding protein)
- W07E11.1 (glutamate synthase (NADH))
- Y50D4B.1 (PB1 domain-containing protein;uncharacterized protein)
- Y53F4B.45 (ncRNA)
- Y54E10BL.3 (CcoQ/FixQ family Cbb3-type cytochrome c oxidase assembly chaperone)
- ZC132.11 (Serpentine Receptor, class Z)
- zfh-2 (Zinc Finger and Homeobox;Zinc finger homeobox protein 4;Zinc finger protein)

Genes expressed here: enriched, WBPaper00030839; WBPaper00048988; WBPaper00062103 (76):
- acr-20 (AcetylCholine Receptor)
- acr-21 (AcetylCholine Receptor)
- acy-4 (adenylate cyclase)
- add-1 (Adducin-related protein 1;Class II aldolase/adducin N-terminal domain-containing protein)
- agr-1 (Agrin)
- aptf-1 (Transcription factor aptf-1)
- arl-3 (ADP-ribosylation factor-like protein 3)
- baz-2 (Bromodomain adjacent to zinc finger domain protein 2)
- bbs-1 (BBSome complex member BBS1)
- C09G1.4 (uncharacterized protein)
- C17H11.1 (G-protein coupled receptors family 1 profile domain-containing protein)
- C34F6.9 (USP domain-containing protein)
- C46C11.3 (uncharacterized protein)
- cat-1 (Major facilitator superfamily (MFS) profile domain-containing protein)
- ckr-2 (G-protein coupled receptors family 1 profile domain-containing protein)
- clc-3 (CLaudin-like in Caenorhabditis)
- daf-5 (Ski protein homolog)
- dmd-10 (Doublesex- and mab-3-related transcription factor dmd-10)
- dmsr-6 (G-protein coupled receptors family 1 profile domain-containing protein)
- dop-6 (G-protein coupled receptors family 1 profile domain-containing protein)
- dyc-1 (Dystrophin-like protein 1)
- F09E5.12 (uncharacterized protein)
- F29A7.4 (CB1 cannabinoid receptor-interacting protein 1)
- F31E3.2 (Putative serine/threonine-protein kinase F31E3.2)
- F32B4.5 (KCTD8/12/16 H1 domain-containing protein)
- F37A4.6 (uncharacterized protein)
- F45E1.1 (KfrA_N domain-containing protein)
- F47B8.2 (DUF2700 domain-containing protein)
- F53C3.6 (CX domain-containing protein)
- F58H7.1 (Fibronectin type-III domain-containing protein)
- flp-15 (FMRF-Like Peptide)
- flp-32 (FMRF-Like Peptide)
- fmil-1 (GAIN-B domain-containing protein)
- frm-3 (FYVE, RhoGEF and PH domain-containing protein 6;Moesin/ezrin/radixin homolog 1)
- glb-12 (GLOBIN domain-containing protein)
- glb-9 (Globin domain-containing protein;Globin-like protein 9)
- glna-3 (Putative glutaminase 3)
- gogo-1 (Thrombospondin type-1 domain-containing protein 1)
- ins-6 (putative insulin-like peptide beta-type 5)
- K01A12.2 (uncharacterized protein)
- K01A2.10 (CCDC92 domain-containing protein;CCDC92/74 N-terminal domain-containing protein)
- K03H6.5 (G-protein coupled receptors family 1 profile domain-containing protein)
- lgc-30 (Neurotransmitter-gated ion-channel ligand-binding domain-containing protein)
- lgc-46 (putative ligand-gated ion channel 46)
- lite-1 (High-energy light unresponsive protein 1)
- mab-9 (T-box protein 12)
- maph-9 (Protein maph-9)
- mgl-2 (G-protein coupled receptors family 3 profile domain-containing protein)
- mls-2 (Homeobox protein mls-2)
- nhr-236 (Nuclear receptor domain-containing protein)
- nlp-12 (Neuropeptide-Like Protein)
- nmr-1 (LITAF domain-containing protein)
- nmr-2 (Ionotropic glutamate receptor C-terminal domain-containing protein;PBPe domain-containing protein)
- npr-13 (G-protein coupled receptors family 1 profile domain-containing protein;G_PROTEIN_RECEP_F1_2 domain-containing protein)
- npr-6 (G-protein coupled receptors family 1 profile domain-containing protein)
- nssp-61 (NGF domain-containing protein)
- ntr-2 (Nematocin receptor 2)
- R04E5.8 (ATP-dependent RNA helicase RhlE;JmjC domain-containing protein)
- R11F4.2 (G-protein coupled receptors family 1 profile domain-containing protein)
- rpi-1 (Protein rpi-1)
- scrm-1 (Phospholipid scramblase)
- ssu-2 (Suppressor of Stomatin mutant Uncoordination)
- sto-5 (Band 7 domain-containing protein)
- T01B10.5 (uncharacterized protein)
- T08G11.3 (uncharacterized protein)
- tat-6 (Phospholipid-transporting ATPase)
- tpa-1 (Protein kinase C-like 1)
- txt-13 (transcellular chaperone signaling (x)cross tissue)
- ugt-56 (Putative UDP-glucuronosyltransferase ugt-56)
- unc-32 (V-type proton ATPase 116 kDa subunit a 1)
- unc-58 (Potassium channel domain-containing protein;Uncoordinated protein 58)
- unk-1 (C3H1-type domain-containing protein)
- Y105C5A.15 (BED-type domain-containing protein)
- Y38H6C.20 (Protein kinase domain-containing protein)
- Y57A10C.9 (G_PROTEIN_RECEP_F1_2 domain-containing protein)
- zig-2 (Zwei Ig domain protein zig-2)

Genes expressed here: enriched, WBPaper00030839; WBPaper00031532 (212):
abhd-3.1, acl-12, akt-1, apb-1, atg-13, atic-1, bir-1, blos-1, C05D9.7, C13F10.1, C13F10.6, C14A11.9, C17E4.10, C18B12.4, C28C12.12, C30B5.2, C30B5.6, C44E4.5, C50F4.16, C50F4.6, ccf-1, cdgs-1, ceh-39, cept-2, cex-1,
cfp-1, chpf-2, clec-209, cyp-31A1, cyy-1, D1007.15, D2024.5, daf-1, ddl-1, dnj-8, efr-3, ehs-1, elmd-1, emre-1, ensa-1, ercc-1, F08G12.3, F13C5.2, F13E9.16, F15G9.1, F21C10.10, F21D5.5, F21F3.6, F23H11.2, F25G6.8,
F26A3.1, F27D4.6, F30A10.3, F34D10.3, F35D2.3, F37B4.10, F44A6.4, F44G4.1, F45F2.9, F48F7.6, F58D5.5, F59C12.4, F59E12.17, fbxa-67, figl-1, flwr-1, fubl-1, fubl-2, fut-3, gdi-1, gei-17, gei-4, ggtb-1, gid-8, gon-4,
gtf-2H2C, guk-1, haf-6, hda-3, his-37, hlh-15, hosl-1, hsb-1, hsr-9, immp-2, ipla-2, ipla-7, jhdm-1, K02E2.6, K07A1.3, K10B2.4, kel-1, kin-4, lec-12, lgg-3, lido-10, lido-13, lig-4, lin-24, lin-25,
lin-52, lmd-2, lmtr-2, lon-2, lpl-1, madf-2, mbk-2, mct-4, mec-15, mel-26, mnm-2, mnr-1, moc-2, mpdu-1, mpk-1, mrps-11, mvk-1, nhr-47, nhr-95, nssp-59, nte-1, pacs-1, pafo-1, pals-22, par-5,
pbs-6, pct-1, pisy-1, pptr-2, pqn-39, pqn-70, ptc-1, R02D3.8, R07A4.2, rab-14, rab-19, rcor-1, rde-8, rnh-1.0, rnp-2, rpb-9, rpt-1, sam-4, scbp-2, scpl-3, sdc-1, secs-1, sedl-1, sfxn-2, sir-2.4,
slfl-5, smg-8, snpn-1, snx-14, spp-24, spr-1, srp-7, ssna-1, sup-46, swsn-4, T02D1.9, T04D3.5, T05G5.5, T08B2.4, T09B9.4, T23B12.6, T23B3.2, T23F2.3, T26C11.4, T28C12.2, tag-294, tbc-11, tex-2, ttc-39B, ttc-5,
ttx-7, ulp-2, uncp-18, vab-15, vps-72, W03C9.5, W05F2.8, W05H9.4, wdr-37, wrk-1, Y105C5A.1268, Y105C5A.14, Y17G7B.17, Y19D10A.11, Y19D10A.16, Y19D10A.5, Y37D8A.4, Y37D8A.6, Y38F1A.2, Y41E3.21, Y41E3.7, Y53G8AM.8, Y55B1BL.1, Y61A9LA.3, Y66D12A.21,
Y71A12B.12, Y74C10AL.2, Y97E10AR.6, zfp-3, zip-4, ZK1307.9, ZK524.4, ZK688.11, ZK688.9, ZK858.5, ZK973.11, zyg-9

Genes expressed here: enriched, WBPaper00030839; WBPaper00037950 (31):
aph-1 B0284.3 B0507.2 C10B5.3 C49C3.8 cdk-11.1 cwp-3 dpy-20 dpy-22 F53G12.4 fbxc-41 gpx-1 gpx-2 gras-1 K09C4.10 mec-19 mix-1 nish-1 rars-2 rev-1 sdc-2 set-6 skih-2 snap-1 thoc-2
vps-25 W09C3.1 W09C3.3 Y39C12A.9 Y50D4B.2 Y51H7C.3

Genes expressed here: enriched, WBPaper00030839; WBPaper00037950; WBPaper00062103 (69):
- aqp-6 (Aquaporin)
- atl-1 (Serine/threonine-protein kinase ATR;non-specific serine/threonine protein kinase)
- C05C12.6 (uncharacterized protein)
- C05C9.2 (uncharacterized protein)
- C10E2.5 (Inner membrane protein)
- C15H9.3 (7TM GPCR serpentine receptor class x (Srx) domain-containing protein)
- cal-8 (EF-hand domain-containing protein)
- ceh-17 (Homeobox protein ceh-17)
- ceh-57 (Homeobox domain-containing protein)
- che-10 (Rootletin)
- che-13 (Intraflagellar transport protein che-13)
- daf-10 (Intraflagellar transport protein 122 homolog)
- dmsr-13 (G-protein coupled receptors family 1 profile domain-containing protein)
- dsc-1 (Homeobox protein dsc-1)
- EGAP5.1 (Neuropeptide-Like Protein)
- F09F9.5 (MARVEL domain-containing protein)
- F22B5.4 (Mitochondrial cytochrome c oxidase subunit VIa)
- F45E12.6 (Neuropeptide-Like Protein)
- F46B6.9 (uncharacterized protein)
- F46H5.5 (MATH domain-containing protein)
- F49H12.4 (uncharacterized protein)
- F53C3.4 (CX domain-containing protein)
- F55A4.3 (Stress-associated endoplasmic reticulum protein)
- F57B1.5 (MARVEL domain-containing protein)
- fbxb-69 (F-box associated domain-containing protein)
- frpr-9 (G-protein coupled receptors family 1 profile domain-containing protein)
- glb-31 (Globin domain-containing protein)
- glb-5 (Globin domain-containing protein)
- gpa-18 (G Protein, Alpha subunit)
- gpa-6 (Guanine nucleotide-binding protein alpha-6 subunit)
- H23L24.1 (Phosphatidylinositol-glycan biosynthesis class X protein)
- hmg-6 (HMG box domain-containing protein)
- ift-74 (Intraflagellar transport protein 74 homolog)
- ins-3 (putative insulin-like peptide beta-type 3)
- irld-60 (Receptor L-domain domain-containing protein)
- lact-1 (Beta-lactamase-related domain-containing protein)
- lgc-6 (Neurotransmitter-gated ion-channel ligand-binding domain-containing protein)
- M163.5 (DUF4806 domain-containing protein)
- mks-6 (C2 domain-containing protein)
- mksr-1 (B9 domain-containing protein 1)
- ncx-5 (Sodium/calcium exchanger membrane region domain-containing protein)
- nhr-167 (Nuclear hormone receptor family member nhr-167)
- nhr-198 (Nuclear receptor domain-containing protein)
- nhr-36 (Nuclear hormone receptor E75)
- nhr-51 (Nuclear hormone receptor family member nhr-51)
- npr-35 (G-protein coupled receptors family 1 profile domain-containing protein)
- nssp-43 (SnoaL-like domain-containing protein)
- nssp-47 (Neuropeptide-Like Protein)
- nssp-84 (neuronal small secreted protein)
- oct-1 (Organic cation transporter 1)
- pcrg-1 (Parkin coregulated gene protein homolog)
- R01H2.8 (uncharacterized protein)
- R02D5.6 (G-protein coupled receptors family 1 profile domain-containing protein;Serpentine receptor class gamma)
- sre-14 (Serpentine Receptor, class E (Epsilon))
- sre-4 (Serpentine Receptor, class E (Epsilon))
- srh-129 (Serpentine Receptor, class H)
- srt-53 (Serpentine Receptor, class T)
- srtx-1 (G-protein coupled receptors family 1 profile domain-containing protein)
- srz-85 (Serpentine Receptor, class Z)
- ssu-1 (Sulfotransferase ssu-1)
- T01C8.3 (UPAR/Ly6 domain-containing protein)
- T01G6.1 (DeHydrogenases, Short chain)
- T02G5.3 (EF-hand domain-containing protein)
- T03G11.10 (DUF19 domain-containing protein)
- tag-89 (G-protein coupled receptors family 1 profile domain-containing protein)
- tbh-1 (Tyramine beta-hydroxylase)
- tmem-17 (transmembrane 17 domain-containing protein)
- ttll-11 (Tubulin polyglutamylase ttll-11)
- ZC266.1 (G-protein coupled receptors family 1 profile domain-containing protein)

Genes expressed here: enriched, WBPaper00030839; WBPaper00031532; WBPaper00048988 (18):
B0564.9, ceh-34, cubn-1, cup-4, daf-3, exc-9, F42C5.9, his-41, inos-1, K04F10.1, lgc-26, phf-14, tmyb-1, tppp-1, ugt-50, unc-122, unc-69, Y71G12B.23

Genes expressed here: enriched, WBPaper00030839; WBPaper00042548 (8):
C18D4.6, Y22D7AL.7, srsx-20, let-413, F10G7.5, F57G12.1, cyn-6, daf-4

Genes expressed here: enriched, WBPaper00030839; WBPaper00031532; WBPaper00042548 (12):
B0564.6, F07H5.3, F07H5.4, F20C5.11, flcn-1, hrdl-1, hst-1, K02F6.8, K05C4.2, malt-1, memo-1, R02F2.1

Genes expressed here: enriched, WBPaper00030839; WBPaper00031532; WBPaper00037950 (29):
- abhd-12 (Serine aminopeptidase S33 domain-containing protein)
- anat-1 (N-acetyltransferase domain-containing protein)
- B0001.4 (putative uridine-cytidine kinase;uridine/cytidine kinase)
- C06A12.3 (GSKIP domain-containing protein)
- C07D10.5 (PAP-associated domain-containing protein)
- C25G4.2 (Esterase C25G4.2)
- C31H5.4 (Nematode Specific Peptide family, group A)
- C53C7.5 (pseudo)
- F19F10.3 (DUF4440 domain-containing protein)
- F20D6.5 (CHK kinase-like domain-containing protein)
- F26D11.1 (Gluconokinase)
- F45F2.10 (ANK_REP_REGION domain-containing protein)
- F47B8.3 (Glutaredoxin domain-containing protein)
- F48E3.2 (Major facilitator superfamily (MFS) profile domain-containing protein)
- gplb-1 (Glycoprotein hormone subunit beta domain-containing protein)
- hyls-1 (Centriolar and ciliogenesis-associated protein hyls-1;Hydrolethalus syndrome protein 1 homolog)
- lmd-3 (LysM domain-containing protein;Oxidation resistance protein 1)
- M03B6.1 (uncharacterized protein)
- melo-1 (Periphilin-1 C-terminal domain-containing protein;RRM domain-containing protein)
- mrps-2 (Small ribosomal subunit protein uS2m)
- mtq-2 (Methyltransferase HEMK2)
- nmad-1 (DNA N6-methyl adenine demethylase)
- phf-30 (PHD-type domain-containing protein)
- pigx-1 (Phosphatidylinositol-glycan biosynthesis class X protein)
- R11A5.3 (uncharacterized protein)
- smk-1 (Serine/threonine-protein phosphatase 4 regulatory subunit 3-like central domain-containing protein)
- T19D12.9 (Major facilitator superfamily (MFS) profile domain-containing protein)
- ubr-4 (UBR-type domain-containing protein)
- W02D7.6 (C2H2-type domain-containing protein)

Genes expressed here: enriched, WBPaper00030839; WBPaper00042548; WBPaper00062103 (17):
B0034.5, B0198.2, C08G5.6, C45G9.11, dct-14, dmsr-3, F13B12.4, F15H10.7, F42A9.9, F47G4.5, F58A6.2, maf-1, nssp-76, svop-1, T10D4.6, W09G12.9, Y51H7BR.4

Genes expressed here: enriched, WBPaper00031532 (284):
C13F10.5, B0511.2, Y39B6A.37, tag-151, M01F1.8, spig-12, pak-2, syf-1, tag-65, cdc-73, C35B1.2, mtm-1, mrg-1, lsy-22, fld-1, fbxa-64, Y106G6D.5, pnk-1, bra-2, F12A10.8, isw-1, C38H2.2, usip-1, C50B6.3, Y59E9AR.7,
F59E12.9, mfsd-8.5, gtf-2H5, B0303.7, metl-5, rnp-6, msp-81, pigq-1, sptl-2, F02E9.10, F01D4.5, sftd-3, Y106G6H.16, Y47D3A.20, mtl-1, inx-7, T22B7.4, F53A2.3, Y54H5A.2, ddb-1, haps-1, nhr-228, Y54F10BM.9, H14A12.3, srrt-1,
glb-8, agt-1, lgl-1, lin-37, ckb-1, sel-10, nas-31, F44E2.3, mrpl-9, trpp-12, sms-1, C27B7.2, rho-1, dvc-1, ceh-21, H28G03.2, F16B12.6, tbcd-1, Y39G8B.2, glt-6, T04H1.5, lst-4, B0464.6, rbx-2, C31E10.5,
C09D4.4, T05H4.11, F41E6.5, F36A2.2, F28B12.6, ceh-53, R107.2, tbcb-1, ptp-2, C56C10.9, hrpf-2, T24A6.20, asd-1, spat-1, nhx-9, spas-1, F59B10.4, C27F2.4, dcap-2, F58H1.8, B0511.6, Y66D12A.8, rnp-1, Y59A8B.25, set-19,
T24G10.2, F47D12.9, tbc-13, Y55B1AR.2, K03B4.2, VW02B12L.2, rde-2, ZK792.5, F30F8.5, idhg-1, D1054.1, T23G7.2, nhr-256, taf-3, npp-13, azin-1, cerk-1, W02D7.8, natc-1, gkow-1, Y59A8B.8, T26A8.4, cert-1, vpr-1, tbce-1,
arc-1, R10E4.1, ceh-74, znf-207, F22D6.9, mff-1, sec-6, C51E3.6, F18A11.3, apc-11, ain-2, nhr-45, R106.8, hsp-16.48, fbxa-150, scp-1, tmie-1, dis-3, C31H2.14, cpsf-1, prcc-1, ifet-1, elof-1, spat-3, lpr-2,
spt-5, panl-2, Y56A3A.2, him-18, erfa-1, abi-1, Y97E10AR.3, sym-4, npp-3, oac-57, pfd-5, mcu-1, symk-1, him-8, elpc-2, gldi-4, ilkp-1, cyp-25A4, orc-4, lin-61, eelo-1, K04B12.2, alfa-1, let-60, mes-3,
lip-1, K12D12.4, R05H5.4, rsp-1, cap-1, ZK637.4, ubc-18, H35N09.2, cfim-2, clpf-1, sqv-8, acdh-13, lido-7, fbxc-54, mdt-9, ZK1320.9, B0041.5, prkl-1, F49C12.6, suco-1, rsr-1, irx-1, mob-1, lsy-13, rsp-2,
penr-1, icap-1, epg-2, F09E5.9, W08D2.9, Y71F9AL.1, rbm-22, F56A4.3, sna-1, jmjd-2, C33A12.3, Y43E12A.2, swsn-6, emb-27, lea-1, ech-3, athp-1, exos-2, F40F4.7, cap-2, emc-3, spop-1, let-504, M01E11.1, F48B9.8,
rga-1, pir-2, C05D12.1, pkg-2, mics-1, F46C8.1, C27A7.5, sshk-1, nmat-2, snrp-40.1, ufl-1, Y43F8C.7, F54C4.4, R02D5.8, sec-10, rpb-12, ubc-25, Y39A3CL.4, Y105E8B.6, tbca-1, trxr-2, strt-7, fos-1, wshc-5, C50F4.4,
apb-3, alh-10, lido-11, K08B5.2, atgp-1, tag-30, F40F8.11, Y105C5B.19, cwf-19L1, best-4, vbh-1, dhhc-3, F10G8.1, apn-1, nprl-3, C23H3.5, C42C1.19, F09G2.8, tads-1, lsm-3, let-49, rba-1, cmt-1, C46F11.4, snu-23,
B0495.9, drap-1, C54G4.9, hbs-1, K09H9.7, rbm-5, H05C05.2, Y66D12A.10, cft-1

Genes expressed here: enriched, WBPaper00031532; WBPaper00037950; WBPaper00062103 (13):
rabx-5, mks-1, C41G7.7, C44B11.1, F28B12.1, cdh-4, spi-3, Y53G8AM.4, F56C4.1, fbxa-222, F58E2.3, odr-3, nhr-216

Genes expressed here: enriched, WBPaper00031532; WBPaper00048988 (10):
ain-1 his-35 F46A8.7 emc-2 T24B8.3 cec-10 bath-38 ceh-20 rcan-1 his-72

Genes expressed here: enriched, WBPaper00031532; WBPaper00062103 (21):
B0228.6, C32D5.7, C50H11.13, clec-125, F02D8.1, F44G4.6, F48G7.4, F53A2.9, fbxb-77, gcy-9, irk-2, K12H6.12, lim-6, R09E10.1, R119.5, sru-39, srx-64, T25B6.6, Y113G7A.14, Y4C6B.2, ZC155.2

Genes expressed here: enriched, WBPaper00031532; WBPaper00048988; WBPaper00062103 (32):
- kcc-2 (K+/Cl-Cotransporter)
- pag-3 (Zinc finger protein GFI1 homolog pag-3)
- sma-9 (Transcription factor sma-9)
- B0286.1 (uncharacterized protein)
- ptr-5 (SSD domain-containing protein)
- glb-25 (Globin domain-containing protein)
- R04E5.7 (uncharacterized protein)
- rbc-1 (RAVE complex protein Rav1 C-terminal domain-containing protein)
- mec-1 (BPTI/Kunitz inhibitor domain-containing protein;CRE-MEC-1 protein;Papilin)
- gtnt-48 (Glycosyltransferase family 92 protein)
- unc-55 (Nuclear hormone receptor unc-55)
- glb-6 (Globin-like protein 6)
- cdk-14 (Protein kinase domain-containing protein)
- lgc-49 (Ligand-Gated ion Channel)
- trk-1 (Protein kinase domain-containing protein)
- cgef-1 (DH domain-containing protein)
- K09F5.6 (Protein tincar)
- hda-4 (Histone deacetylase 4)
- vab-7 (Homeobox protein vab-7)
- Y53G8AL.1 (FHA domain-containing protein)
- gbb-1 (G-protein coupled receptors family 3 profile domain-containing protein;Gamma-aminobutyric acid type B receptor subunit 1)
- glb-4 (GLOBIN domain-containing protein)
- npr-40 (G-protein coupled receptors family 1 profile domain-containing protein)
- ddr-2 (Discoidin domain-containing receptor tyrosine kinase B)
- npr-37 (G_PROTEIN_RECEP_F1_2 domain-containing protein)
- nssp-35 (Activin_recp domain-containing protein)
- tos-1 (Target Of Splicing)
- rig-6 (Contactin rig-6)
- ZC239.6 (BTB domain-containing protein)
- glr-6 (Glutamate receptor ionotropic, kainate 2;Ionotropic glutamate receptor C-terminal domain-containing protein)
- F57A8.1 (Protein TSSC4)
- mig-1 (Frizzled-4)

Genes expressed here: enriched, WBPaper00031532; WBPaper00037950 (24):
F10D11.3, T05A12.4, vars-1, mrpl-4, snu-66, cwf-19L2, usp-46, spt-16, prp-3, F11A10.5, K06H7.2, T01C3.2, ZK632.2, snx-13, mtk-1, F41H10.4, uvs-1, C16D9.5, htt-1, rabn-5, blos-2, eri-12, ZK809.5, cus-2

Genes expressed here: enriched, WBPaper00031532; WBPaper00042548; WBPaper00062103 (4):
F27C1.4, F59D6.1, frpr-12, srv-5

Genes expressed here: enriched, WBPaper00031532; WBPaper00042548 (6):
- calm-1 (EF-hand domain-containing protein)
- F47D12.6 (uncharacterized protein)
- F52H2.5 (Peptidase_M10 domain-containing protein)
- T22C1.11 (Ribosome biogenesis protein NOP53)
- T27E4.7 (Ovule protein)
- tts-2 (ncRNA)

Genes expressed here: enriched, WBPaper00037950 (223):
uri-1 obr-4 Y73B3B.1 fbxa-185 vps-13D mcm-3AP prp-40 golg-4 mtr-4 dcaf-1 nrde-2 rfp-1 taf-8 F54E4.2 ttll-12 cyp-13A10 gly-21 ZC132.8 C52B9.8 dhs-14 cul-6 F46F11.1 Y17D7C.2 F19B2.5 cul-5
srlf-7 Y73C8B.5 B0025.4 F14D2.7 C33C12.1 ZK632.11 nonu-1 fbxa-163 mog-7 C41G7.8 szy-5 C49H3.4 gsp-2 lact-4 T10E9.2 C09H10.9 Y54G2A.50 Y34B4A.2 vab-8 srlf-12 C06B3.7 C50F4.1 Y39H10A.1 Y38H6C.4 rad-54.L2
agt-2 nhr-247 fbxa-187 sluh-7 Y46G5A.39 K07F5.14 C18E3.3 C01G10.17 gst-37 ced-7 myo-5 golg-5 eri-9 C27A7.8 T25D10.1 F21H12.2 ada-2 ZC132.2 pals-24 smc-5 F28F5.4 dpy-27 T06E6.15 golg-2 C09E7.6
sde-2 smc-3 anc-1 ins-36 prp-18 prp-17 ctr-9 mdt-21 kin-18 sike-1 D1037.1 F30F8.10 rad-50 C33D9.5 nhr-103 B0250.4 C46H11.1 T05H10.1 C09E7.7 C17B7.12 F10A3.17 Y47H10A.5 scl-25 srfb-1 K08F4.12
bed-1 mau-8 K06H7.7 C01G10.5 K02E7.11 mtrr-1 rbr-2 puf-12 evl-14 srp-8 F10E9.5 fem-1 nssp-85 H06I04.3 sod-5 Y53G8AL.4 nhr-162 sec-62 R04F11.3 let-391 gbh-2 eri-6 pxf-1 F58E6.4 M01G12.9
B0391.10 T21E8.5 F28C1.1 lro-1 C06C6.1 F56D1.1 usp-48 ncl-1 F48E8.8 rbm-25 K07E3.2 sin-3 eea-1 F54C9.3 ZK1240.1 mig-32 cup-15 rde-1 C47E8.4 K07C5.3 etc-1 fbxb-76 Y43C5A.2 F43H9.4 pnn-1
Y55F3BR.10 C10C6.7 C10G11.1 C51E3.9 gpch-1 Y54G2A.10 bre-2 vps-8 F31E9.6 fbxa-60 tag-342 tre-1 smg-1 aps-3 nhr-143 C16C2.4 B0024.4 mfap-1 ikke-1 F42A9.8 mdt-10 K11H12.4 F41E6.1 nxnr-1 pik-1
pals-33 xnp-1 sap-140 K10G4.3 fcp-1 prpf-4 C44B11.6 F54D8.6 nhr-38 F10G7.12 cyp-34A9 F58B3.4 M05D6.2 ceh-76 cal-6 T26H10.2 lec-11 F42E8.1 ceh-63 srz-58 K07H8.12 E01G4.7 ZC190.10 ccdc-55 W01C8.1
C18C4.7 F54C9.9 fbxa-189 tbcc-1 F35H12.5 C24D10.5 ins-33 T22G5.3 stc-1 pals-18 ZK1098.3 dhs-19 mrrf-1 F31E9.3 ocrl-1 fbxa-59 cids-1 fbxa-30 bicd-1 taf-1 W04D2.4 kxd-1 gtf-2F1

Genes expressed here: enriched, WBPaper00037950; WBPaper00062103 (133):
D2092.10, nssp-4, npr-38, nhr-258, ZK353.10, lurp-4, K07H8.11, phf-33, ZC196.8, srz-94, srg-50, Y57G11B.6, nssp-48, txt-12, F02A9.7, C52G5.3, B0393.7, W08F4.11, F18E9.8, ZK757.1, srz-102, tmem-218, Y60A9.1, srz-24, npr-44,
srw-71, anoh-1, Y40B10A.5, T13C2.7, ins-10, degl-2, Y41C4A.17, T03F7.5, ZC404.1, srg-25, sri-21, ZC239.2, W05H12.2, srt-69, srsx-16, nssp-62, srz-97, K03H6.4, T05C12.11, sre-15, F26F2.4, nmur-3, K10C8.4, ins-39, C37A5.11,
C16D9.3, pyt-1, srw-61, C10E2.1, F33C8.2, str-174, Y60C6A.1, cal-7, Y17G7B.22, lgc-54, F02C12.2, Y60A3A.23, ins-29, srw-145, K09C6.3, C07C7.1, M6.4, C33B4.4, nssp-71, zmp-1, D1014.2, nssp-65, nlp-66, ift-20, T01C1.4,
R05G6.1, ZC334.13, Y37F4.2, Y53G8AM.7, Y51A2A.4, C45G9.8, sri-62, nhr-283, D1005.6, ceh-9, srsx-37, sre-40, frpr-6, srg-69, B0024.3, C52B9.10, K04D7.6, F27E5.5, bbs-4, Y77E11A.16, T21B4.15, T09E8.4, R07E5.17, T26E3.10, srv-30,
T03F6.9, ZC13.2, C33D3.5, T05B11.7, F14F9.3, tmem-145, ubc-21, T28F3.9, K08H10.10, mtcl-1, spv-1, mif-4, gpa-3, srb-17, T04C12.9, F16C3.3, C04H4.1, D1025.10, cil-7, D1007.3, R11G10.3, K05C4.9, Y44A6D.7, ZK816.1, C39D10.5,
C14E2.7, nlp-19, cepr-104.1, ddn-3, srt-28, arl-6, Y45F10D.15, H12D21.11

Genes expressed here: enriched, WBPaper00037950; WBPaper00048988 (4):
ceh-19 F11C1.7 gyf-1 npr-10

Genes expressed here: enriched, WBPaper00037950; WBPaper00048988; WBPaper00062103 (99):
- C02B10.3 (EGF-like domain-containing protein C02B10.3)
- C13E3.1 (Separase)
- C15C7.4 (Activin_recp domain-containing protein)
- C25B8.8 (Claudin domain-containing protein 2)
- C40H5.2 (EGF-like domain-containing protein)
- C44H4.8 (uncharacterized protein)
- D1081.4 (GTP-binding protein)
- daf-37 (G-protein coupled receptor daf-37)
- dgk-5 (Diacylglycerol kinase;Putative diacylglycerol kinase K06A1.6)
- dmsr-2 (G-protein coupled receptors family 1 profile domain-containing protein)

Identifier: WBbt:0003679
Parent terms: is a Cell; part of nervous system
Child terms with annotated genes: lateral ganglion right neuron (5088); lateral ganglion left neuron (5092); interneuron (9551); GABAergic neuron (3216); retrovesicular ganglion neuron (2519); motor neuron (6222); pharyngeal neuron (4512); preanal ganglion neuron (2248); sensory neuron (11440); dopaminergic neuron (2354); head neuron (8982); somatic neuron (8047); tail neuron (4345); ciliated neuron (9344); AUA (525); CAN (672); glutamatergic neuron (1147); serotonergic neuron (4185); cholinergic neuron (5027)
